Transcription factor: NR1H2 (nuclear receptor subfamily 1 group H member 2)
Species: Homo sapiens
Database: DoRothEA
Confidence scale: A (highest, curated) to E (lowest, predicted from motifs or co-expression)

Confidence C, positive mode of regulation (13):
- SREBF1 (sterol regulatory element binding transcription factor 1)
- MNT (MAX network transcriptional repressor)
- PPARG (peroxisome proliferator activated receptor gamma)
- CDC42EP4 (CDC42 effector protein 4)
- DNAJB12 (DnaJ heat shock protein family (Hsp40) member B12)
- ABCA1 (ATP binding cassette subfamily A member 1)
- EIF1 (eukaryotic translation initiation factor 1)
- NCOR2 (nuclear receptor corepressor 2)
- BHLHE40 (basic helix-loop-helix family member e40)
- ABCG1 (ATP binding cassette subfamily G member 1)
- FASN (fatty acid synthase)
- SQSTM1 (sequestosome 1)
- TBC1D1 (TBC1 domain family member 1)
